Organism: Homo sapiens
Source: miEAA, NPInter mature

microRNAs (53):
- hsa-miR-25-3p
- hsa-miR-7-2-3p
- hsa-miR-1264
- hsa-miR-181d-5p
- hsa-miR-1297
- hsa-miR-485-3p
- hsa-miR-367-3p
- hsa-miR-4256
- hsa-miR-221-3p
- hsa-miR-3171
- hsa-miR-3146
- hsa-miR-486-3p
- hsa-miR-26b-3p
- hsa-miR-548a-5p
- hsa-miR-34b-3p
- hsa-miR-124-3p
- hsa-miR-624-3p
- hsa-miR-556-3p
- hsa-miR-223-3p
- hsa-miR-92b-3p
- hsa-miR-7-1-3p
- hsa-miR-186-3p
- hsa-miR-92a-1-5p
- hsa-miR-4262
- hsa-miR-4255
- hsa-miR-98-5p
- hsa-miR-424-3p
- hsa-miR-187-3p
- hsa-miR-377-3p
- hsa-miR-647
- hsa-miR-502-3p
- hsa-miR-3134
- hsa-miR-194-3p
- hsa-miR-1283
- hsa-miR-181c-3p
- hsa-miR-181b-5p
- hsa-miR-200a-3p
- hsa-miR-501-3p
- hsa-miR-767-3p
- hsa-miR-222-3p
- hsa-miR-26a-2-3p
- hsa-miR-32-3p
- hsa-miR-570-3p
- hsa-miR-21-3p
- hsa-miR-597-5p
- hsa-miR-105-3p
- hsa-miR-4500
- hsa-miR-181a-3p
- hsa-miR-629-3p
- hsa-miR-505-3p
- hsa-miR-141-3p
- hsa-miR-4458
- hsa-miR-363-3p

microRNA set: FNIP2
